GO term: protein-glutamic acid ligase activity, initiating
Species: Danio rerio
Database: Gene Ontology annotations
Description: Catalytic reaction: ATP + L-glutamate + L-glutamyl-[protein] = ADP + H+ + L-gamma-glutamyl-L-glutamyl-[protein] + phosphate.
Identifier: GO:0106437
Parent terms: is a protein-glutamic acid ligase activity
Aspect: molecular function
Evidence codes: IEA electronic annotation; ISS sequence or structural similarity

Genes annotated directly (1):
- ttll6 (tubulin tyrosine ligase-like family, member 6): enables, ISS; IEA
